# PMC6330361-mmc3.xlsx-Th17 Vs Th0 Unique Up At 72h-Proteins Detected As Differentially Expressed Between Th17 And Th0 And Up-Regulated In Th17 When Compared To Th0 At 72H Not Detected In 24H

Organism: Homo sapiens
Source: Enrichr library Rummagene signatures
Set type: gene sets mined from supplementary tables of open-access papers
Resource: https://rummagene.com/

Labelled up (94):
NEK7, ATF3, IRF7, MASTL, FANCG, DNAJB5, IFIT1B, S100A6, CRIP2, NUB1, APOD, STAT2, AHCYL2, APOBEC3G, EML2, OAS3, DTX3L, PARP10, OAS1, APOBEC3D, NT5C3A, ARL8A, IFIT1, LGALS3, TNFSF8,
PALLD, VCL, ENO2, RIGI, GPD1L, ARFGAP3, IFIH1, ISG15, PARP9, GOLIM4, CHMP5, S100A10, ITGA5, RASGRP4, SQOR, CAPN2, SLC1A4, FHOD1, CTNNA1, PLSCR1, NCF2, MYADM, IFIT3, CLIC4, OASL,
DCAF8, PPFIBP1, IFI44L, TIFA, APOBEC3H, SMTN, FNBP1L, UCHL1, MYO1G, PGM2L1, ISG20, PTEN, REL, APOBEC3F, TIMP1, EIF2AK2, IFIT2, UQCC4, UEVLD, MX1, MARCHF7, PTGFRN, CMPK2, ZFP36L2, TXNIP,
FURIN, CNTRL, LRRC57, ANLN, FOXO1, APOBEC3B, STXBP1, DDX60, XRN1, CIAO2A, CD9, PARP14, VIM, MX2, DIP2B, NEDD1, ARL8B, OAS2, IFI44

Study: PMC6330361
